Organism: Dictyostelium discoideum
Source: Gene Ontology annotations
Aspect: biological process
Evidence codes: IBA biological aspect of ancestor; IEA electronic annotation

Genes annotated directly (4):
- bloc1s2 (biogenesis of lysosome-related organelles complex-1, subunit 2): involved in, IBA
- DDB_G0271010 (hypothetical protein): involved in, IBA
- DDB_G0274323 (hypothetical protein): involved in, IEA
- DDB_G0284127 (hypothetical protein): involved in, IBA

GO term: lysosome localization
Any process in which a lysosome is transported to, and/or maintained in, a specific location.
Identifier: GO:0032418
Synonyms: lysosome localisation
Parent terms: is a vacuolar localization
